Gene set: glucosylceramide metabolic process (GO:0006678)
Species: Caenorhabditis elegans
Database: WormEnrichr library Coexpression Predicted GO Biological Process 2018
Set type: genes predicted for the term from their co-expression with genes already linked to it

Genes (199):
aagr-1, aagr-2, aat-4, abhd-3.2, abt-4, AC3.5, acl-12, acl-7, acox-1.4, acox-1.5, acox-1.6, acs-1, adt-2, aex-1, amt-4, apy-1, asm-2, asp-1, asp-2, asp-3, asp-4, asp-5, asp-6, B0252.1, B0303.11,
bar-1, bas-1, bcat-1, C01B10.3, C04E12.4, C14H10.3, C18B2.5, C26B9.5, C26C6.9, C31H5.6, C38H2.2, C49C3.9, C55A6.7, catp-5, catp-7, cbl-1, cdf-2, cdr-2, cept-1, clec-52, cln-3.1, cnnm-2, cpl-1, cpna-1, cpr-4,
cpr-6, cpr-9, cpz-2, csq-1, ctl-2, ctsa-1.1, ctsa-1.2, ctsa-2, ctsa-3.1, cyp-33C7, cyp-33C9, cyp-33E2, cyp-34A8, cyp-34A9, cyp-35A2, cyp-35C1, daf-22, dhcr-24, dhs-28, ech-7, elo-1, elo-2, elo-5, elo-6, endu-2,
ets-4, ets-9, F09C8.1, F09G2.1, F11F1.1, F19C7.4, F25E2.3, F32H5.1, F35C8.5, F56F10.1, fat-2, fat-4, fat-6, fbl-1, fce-1, fshr-1, gba-1, gcp-2.1, glc-1, gly-5, got-1.2, gpa-17, gpd-3, gta-1, gtl-1,
hacl-1, haf-4, haf-9, hgo-1, hizr-1, hpd-1, hyl-2, inx-16, itr-1, K02F3.2, K07E3.4, K08D8.5, K12H4.7, kcc-1, kcc-2, klf-1, kqt-2, lfe-2, lgmn-1, lin-18, lipl-5, lonp-2, ltah-1.2, lys-1, lys-2,
mans-2, mlt-7, mrp-3, ncr-1, nhr-8, nhr-80, nhx-2, nhx-8, nkb-3, nlp-40, nrf-5, nspg-6, nstp-2, oatr-1, osm-11, pah-1, pbo-4, pcp-1, pcp-2, pcp-3, pcp-4, pept-1, pgp-11, pgp-3, pmt-1,
pmt-2, pod-2, pyk-2, R07E3.1, R08F11.1, R09F10.1, R102.4, rhr-1, sek-4, sek-6, sgk-1, slc-17.6, slc-36.2, slc-9B.2, sma-10, sma-4, sma-5, smf-3, smp-2, spl-1, spp-2, spp-5, sptl-1, srdh-1, srp-6,
strt-10, sulp-7, T16G12.1, tdo-2, tmem-135, tpi-1, trak-1, ttm-2, vha-16, vha-20, vha-4, vha-6, W02B12.1, Y105C5A.24, Y16B4A.2, Y32F6A.4, Y32F6A.5, Y32F6B.1, Y47G6A.5, Y51A2D.13, Y51B9A.9, Y70G10A.3, Y7A5A.1, zipt-2.1
